# fatty acyl-CoA hydrolase activity

Organism: Candida albicans SC5314
Source: Gene Ontology annotations
Aspect: molecular function
Evidence codes: IBA biological aspect of ancestor; IEA electronic annotation

Catalysis of the reaction: a fatty acyl-CoA + H2O = a fatty acid + CoA + H+.

Genes annotated directly (2):
- CAALFM_C404160WA (uncharacterized protein): enables, IBA
- CAALFM_C205980CA (uncharacterized protein): enables, IBA

Genes annotated directly: enables, IEA; IBA (4):
TES1 CAALFM_C205990CA TES15 CAALFM_C205960CA

Further genes annotated to more specific terms (1):
EHD3

Identifier: GO:0047617
Synonyms: acyl-CoA thioesterase activity; acyl-CoA thiolesterase activity
Parent terms: is a acyl-CoA hydrolase activity
Child terms with annotated genes: short-chain fatty acyl-CoA hydrolase activity (1)
